PMID28766366-Compound-Scheme12-2
Homo sapiens, Probes & Drugs

Targets (5):
- CLK3 (CDC like kinase 3): biochemical pActivity 6.45
- DYRK1A (dual specificity tyrosine phosphorylation regulated kinase 1A): biochemical pActivity 8.7
- SFTPA1 (surfactant protein A1): biochemical pActivity 6.58
- WNT1 (Wnt family member 1): biochemical pActivity 7.23
- CLK2 (CDC like kinase 2): biochemical pActivity 9.0
